Phenotype: entry into G0 (stationary phase): decreased
Species: Saccharomyces cerevisiae S288C
Database: Saccharomyces Genome Database phenotype annotations
Description: Entry of cells into the G0 or stationary phase of the mitotic cell cycle, where they enter a quiescent state.

Genes whose perturbation gives this phenotype (6):
- RIM15 (protein kinase RIM15): null, homozygous diploid, decreased ability to acquire thermolerance, inability to arrest properly in G1 phase, and decreased  PMID:9744870; null, classical genetics PMID:21076178
- VAN1 (Van1p): null, classical genetics, fail to arrest in G1 upon entry into stationary phase PMID:2137555
- SOD2 (superoxide dismutase SOD2): null, classical genetics PMID:21076178
- VRG4 (GDP-mannose transporter): unspecified, classical genetics, fail to arrest in G1 upon entry into stationary phase PMID:2137555
- SNF1 (AMP-activated serine/threonine-protein kinase catalytic subunit SNF1): null, classical genetics PMID:21076178
- SIC1 (cyclin-dependent protein serine/threonine kinase inhibiting protein SIC1): null, classical genetics PMID:21076178
